GO term: opioid growth factor receptor activity
Species: Dictyostelium discoideum
Database: Gene Ontology annotations
Description: Combining with the opioid growth factor (OGF, met-enkephalin) and transmitting the signal across the nuclear membrane. Met-enkephalin is an endogenous opioid peptide that binds to opioid and opioid growth factor receptors, regulating tissue growth in a variety of cellular processes.
Identifier: GO:0140625
Synonyms: methionine enkephalin receptor activity
Parent terms: is a peptide receptor activity
Aspect: molecular function
Evidence codes: IEA electronic annotation

Genes annotated directly (1):
- DDB_G0293884 (hypothetical protein): enables, IEA
